# hereditary breast ovarian cancer syndrome

Organism: Mus musculus
Source: Alliance of Genome Resources disease annotations
Evidence codes: IEA electronic annotation

A syndrome characterized by the higher than normal tendency associated with BRCA1 and BRCA2 to develop breast and ovarian cancers in genetically related families.

Associated genes (5):
- Brca1 (breast cancer 1, early onset): implicated via orthology, IEA based on BRCA1 (Hsa)
- Brca2 (breast cancer 2, early onset): implicated via orthology, IEA based on BRCA2 (Hsa)
- Palb2 (partner and localizer of BRCA2): implicated via orthology, IEA based on PALB2 (Hsa)
- Rad51c (RAD51 paralog C): implicated via orthology, IEA based on RAD51C (Hsa)
- Rad51d (RAD51 paralog D): implicated via orthology, IEA based on RAD51D (Hsa)

Identifier: DOID:5683
Synonyms: BRCA1- and BRCA2-associated hereditary breast and ovarian cancer; breast and/or ovarian cancer; breast and ovarian cancer syndrome; BROVCA1; BROVCA2; BROVCA3
Parent terms: is a autosomal dominant disease; is a breast cancer; is a ovarian cancer; is a Hereditary Neoplastic Syndromes
